Organism: Homo sapiens
Source: Harmonizome dataset PID Pathways
Set type: pathway
Association: protein-pathway associations from curated pathways
Measurement: association by literature curation

Genes (25):
ACVR1 ACVR2A ACVR2B ACVRL1 ARRB2 BMPR2 CAV1 CSNK2B FKBP1A GDF2 ID1 INHBA MAPK1 MAPK3 PPP1CA SMAD1 SMAD4 SMAD5 SMAD7 SMAD9 TGFB1 TGFB3 TGFBR1 TGFBR2 TLX2

Gene list: ALK1 signaling events
Link: http://public.ndexbio.org/#/network/fcc72679-6186-11e5-8ac5-06603eb7f303
